Gene list: EKVX
Species: Homo sapiens
Database: Enrichr library DepMap CRISPR GeneDependency CellLines 2023
Set type: genes whose CRISPR knockout reduces the fitness of a cancer cell line
Resource: https://depmap.org/

Genes (385):
AARS2, ABHD17A, ACAD9, ACD, AHCYL1, AKIRIN1, ALG3, ALG5, ALG6, AP1G1, AP1M1, ARF1, ARHGEF7, ATP23, ATP2B1, ATP5ME, ATP5MG, ATP5PF, ATP5PO, ATXN10, BCS1L, BET1, BRCA1, BRMS1, C17orf58,
C19orf25, CA5A, CACNB3, CAMLG, CARM1, CASC3, CD276, CDC25B, CDC50A, CDCP2, CDK6, CDS2, CEP85, CHCHD3, CIAO2A, CIT, CITED4, CKS2, CLK2, CLPP, CLUH, COA3, COA5, COA7, COASY,
COG4, COMT, COP1, COQ2, COQ5, COQ7, COX10, COX11, COX4I1, COX5B, COX6B1, COX6C, COXFA4, CPAP, CSH2, CTDNEP1, CUL2, CXCL2, CYB561, CYB5B, CYC1, DDN, DDX1, DHX30, DICER1,
DND1, DNLZ, DOLK, DPM1, DPM2, DPM3, DPY30, DRG1, DYNLT4, EARS2, ECSIT, EGFR, EIF3L, EIF5B, ELMO2, EMC1, EMC2, EMC4, EPOP, ERAL1, ERBB2, ESCO2, F11R, F3, FAF2,
FAM171A2, FAM50A, FARS2, FBXO11, FERMT2, FLVCR1, FOSL2, FOXA1, FOXK1, FOXRED1, FPGS, GATB, GFM1, GFM2, GLRX5, GOLGA6B, GP1BB, GTF3C6, GTPBP8, H2BC14, H3C11, HARS2, HECTD1, HEXIM1, HIGD2A,
HNF1B, HNRNPA1, HSD17B10, HSD17B12, HSPA14, IDH3A, IGF1R, IMMT, IMPDH2, INTS10, INTS13, IPPK, ITGAV, ITGB5, JMJD6, KIAA1143, KIF14, KIFBP, KLF5, KLHDC8A, KMT2A, KRAS, KRT33A, KRTAP4-3, KRTAP5-3,
LARP1, LARS2, LDLR, LEMD3, LENG8, LGALS9B, LLPH, LSM12, LTB4R, MARCHF5, MARK2, MATN1, MCMBP, MEAF6, MED19, MEN1, METTL17, MICOS10, MICOS13, MIGA2, MIMS1, MIOS, MIPEP, MMGT1, MPHOSPH6,
MPV17L2, MRM2, MRPL13, MRPL14, MRPL15, MRPL16, MRPL17, MRPL18, MRPL2, MRPL20, MRPL23, MRPL24, MRPL28, MRPL3, MRPL40, MRPL46, MRPL47, MRPL50, MRPL51, MRPL54, MRPL58, MRPL9, MRPS17, MRPS18B, MRPS2,
MRPS25, MRPS27, MRPS28, MRPS30, MRPS31, MRPS35, MRPS6, MRPS7, MRPS9, MT2A, MTCH2, MTRF1L, MYBL2, MZT2A, NAF1, NASP, NCKAP1, NDUFA1, NDUFA10, NDUFA13, NDUFA2, NDUFA6, NDUFA8, NDUFA9, NDUFAF3,
NDUFAF4, NDUFAF7, NDUFB11, NDUFB2, NDUFB4, NDUFB6, NDUFB8, NDUFC1, NDUFS1, NDUFS2, NDUFV2, NFE2L3, NFYA, NME6, NOA1, NPEPPS, NR4A1, NRBF2, NSUN4, NUP58, NXT1, OR4C46, OST4, PABIR1, PAK2,
PARS2, PCNX3, PCYT2, PDCD5, PDCL, PDE12, PDS5A, PDSS1, PDZD4, PIGC, PIGU, PIK3R4, PITRM1, PKN2, PNISR, POLG, POLG2, POLR3D, PPP1R1A, PPP6C, PPTC7, PRKRIP1, PRORP, PSTK, PTDSS2,
PTPN1, PXN, QRSL1, RAB10, RAB7A, RABL2A, RARS2, RBM10, RCC1L, RELA, RER1, RILP, RMND1, RNF168, RNF40, RPIA, RPL41, RPUSD3, RPUSD4, RRP36, RSPH9, RTTN, SAP130, SDHB, SELENOI,
SEPHS2, SIGLEC11, SKIC2, SLC25A26, SLC25A38, SLC35A1, SLC35A2, SLC38A2, SLC3A2, SLC7A5, SMARCA2, SMIM3, SMS, SNRNP48, SOCS3, SOWAHC, SPTSSA, SREBF1, SRRD, SRRM2, SSR2, STAMBP, STARD7, STAT5A, STT3A,
SUGP2, TADA2A, TAF5L, TAFAZZIN, TDP2, TEDC2, TEFM, TGIF1, THOC6, TIMMDC1, TLN1, TMEM11, TMEM167A, TMEM242, TMEM41B, TMX2, TNPO1, TOMM70, TOX4, TRMT10C, TRMT6, TRUB2, TSC22D2, TSEN34, TSFM,
TUBD1, TWNK, TYRO3, UBAP2L, UBE2H, UBE2K, UBE2V1, UBIAD1, UBR5, UGP2, UNC50, UQCC1, UQCC3, UQCR10, UQCRB, UQCRQ, UXS1, VMA21, VOPP1, VPS16, VPS52, VPS53, VPS54, VTI1B, WARS2,
WDR73, XRCC2, YME1L1, YPEL1, ZBTB7A, ZC3H13, ZFP36L1, ZNF143, ZNF658, ZZZ3
